syndecan binding
Bos taurus, Gene Ontology annotations

Binding to syndecan, an integral membrane proteoglycan (250-300 kDa) associated largely with epithelial cells.

Identifier: GO:0045545
Parent terms: is a proteoglycan binding
Aspect: molecular function
Evidence codes: IEA electronic annotation

Genes annotated directly: enables, IEA (4):
- CHRD (chordin)
- GPNMB (glycoprotein nmb)
- HPSE (heparanase)
- SDCBP (syndecan binding protein)
